Organism: Homo sapiens
Source: DSigDB
Evidence: Therapeutic Target Database

Inhibitor (5):
- CHRM3 (cholinergic receptor muscarinic 3)
- CHRM1 (cholinergic receptor muscarinic 1)
- CHRM5 (cholinergic receptor muscarinic 5)
- CHRM2 (cholinergic receptor muscarinic 2)
- CHRM4 (cholinergic receptor muscarinic 4)

Compound: CHEMBL166736
